Gene set: N-acetyltransferase activity
Species: Homo sapiens
Database: Harmonizome dataset GO Molecular Function Annotations 2025
Description: Catalysis of the transfer of an acetyl group to a nitrogen atom on the acceptor molecule. (Gene Ontology, GO_0008080)
Link: http://amigo.geneontology.org/amigo/term/GO:0008080
Set type: molecular function
Association: gene-molecular function associations from curated gene annotations
Measurement: association by literature curation

Genes (18):
TMEM68, NAT14, NAT10, SMARCE1, NAT8, SLC38A1, SAT2, HGSNAT, EP300, SLC38A3, NAA80, AANAT, CREBBP, ESCO2, ESCO1, GNPNAT1, SATL1, NAA10
